Gene list: abnormal dopamine level
Species: Mus musculus (genes given as human orthologs)
Database: Harmonizome dataset MPO Gene-Phenotype Associations
Description: greater or less than the normal amount of this catecholamine neurotransmitter and neurohormone, derived from tyrosine and the precursor to norepinephrine and epinephrine; functions as a neurotransmitter in the brain and as a hormone to inhibit the release of prolactin from the anterior lobe of the pituitary (Mammalian Phenotype Ontology, MP_0001905)
Link: http://www.informatics.jax.org/searches/Phat.cgi?id=MP:0001905
Set type: phenotype
Association: gene-phenotype associations from phenotyping studies of knockout mice
Measurement: association by various assays depending on phenotype

Genes (68):
ADGRL3, ADH7, APBA1, AQP4, CD81, CHRM1, CHRM5, CNTNAP4, COMT, DBH, DDC, DRD2, DRD3, DRD4, EN1, ESR2, FEZ1, FOXP2, FYN, GJB6, GPR37, GRM2, GSTM5, HIPK2, HPRT1,
HTR1A, IL6, KCNJ6, LPAR1, MAOA, MAPK10, MDK, NENF, NOS3, NR4A2, NTSR1, OPRL1, PARK7, PINK1, PITX3, PLA2G4A, PLAT, PNKD, POMC, PRKN, PRL, PTGER1, PTS, RNLS, SH3KBP1,
SLC18A2, SLC22A3, SLC23A2, SLC6A2, SLC6A3, SNAP25, SNCA, SPR, SSTR2, TAAR1, TACR1, TGFB2, TH, TNC, TOR1A, UBE3A, UCP2, VAV3
